growth hormone secretagogue receptor activity
Mus musculus, Gene Ontology annotations

Combining with ghrelin to initiate a change in cell activity.

Identifier: GO:0001616
Synonyms: ghrelin receptor activity
Parent terms: is a G protein-coupled receptor activity
Aspect: molecular function
Evidence codes: IBA biological aspect of ancestor; IEA electronic annotation; ISO sequence orthology; ISS sequence or structural similarity

Genes annotated directly (1):
- Ghsr (growth hormone secretagogue receptor): enables, ISS; IBA; ISO; IEA
